# Metabolism of nucleotides

Organism: Homo sapiens
Source: miEAA, miRPathDB Reactome mature

microRNAs (4):
hsa-miR-34a-5p, hsa-miR-494-5p, hsa-let-7e-5p, hsa-let-7b-5p
